STAT1 (signal transducer and activator of transcription 1)
Homo sapiens, ChEA3 tissue library, other lower GI

Content: genes co-expressed with the factor in samples of this tissue

Co-expressed genes (300):
OAS3, ATP13A3, PARP9, CFH, SAMD9L, RSAD2, WIPF1, DDX60, TAGAP, FCGR1CP, IKZF1, AOAH, PARP14, SAMD9, ARHGAP25, TBX21, ITPR1, CYBB, FLT1, MANBA, FCGR3A, SARAF, RAP1B, PLSCR1, CMKLR1,
IFIT1, MRC1, OAS2, FYB1, MS4A6A, PTPRC, PICALM, IFI44L, KDR, TGFBR1, CMPK2, COL4A4, CXCR2P1, DTX3L, MFSD1, ENPP2, MSR1, PF4, GIMAP8, DOCK2, TNFSF8, FCHSD2, EDEM1, AC013264.1, BIN2,
SERINC1, RASSF5, IFI44, SIPA1L2, LRCH1, USP38, BTN3A1, CRIM1, MAPRE1, GIMAP6, PTPRE, MMRN1, E2F3P1, GBP5, MCL1, DOCK4, MS4A4A, HCLS1, ARHGAP30, IL10RA, CXCL10, LRRK2, SEL1L, RNF145, LCP1,
CAB39, HK2, MBNL1, PRKCB, BCL2, GATA3, TACC1, DDX60L, FCGR3B, MCFD2, APOL6, B2M, PHOSPHO1, GIMAP4, FLI1, PIK3CG, PROS1, CREBL2, VCAM1, MS4A7, GNA13, PRUNE2, JAK2, SNX2, P2RY13,
NEK7, ABI3BP, CYP26B1, GOLGA5P1, ACTR3, DNAJC3, HIPK1, PRLR, CNR1, ARHGEF6, IFIT3, CYLD, TAFA4, BACH1, RGS18, INPP4A, ATP6V1C1, CEMIP2, GBP1, PCDH20, DOCK10, ST3GAL5, RAB8B, UBASH3A, ATP8B4,
CXCL9, EXT2, ESYT2, CSGALNACT2, USP32, UBQLN1, TRAV2, LCP2, LRRC15, TGFBR2, CREG1, ADAMTS5, TRAV8-2, EVI2B, MCMBP, SDCBP, CPEB4, PPP1R15B, PPBP, SNX25, FERMT2, CYRIA, C1QB, ADAM9, LYST,
ROCK2, CCR2, JAML, CBL, EFR3A, CHRDL1, IL13RA1, GAB3, PROX1, IL33R, HSD11B1, APP, HECA, RPS6KA3, MAPK14, ETF1, EGLN1, DOCK8, LUM, VCPIP1, PCGF5, RP11-297K7.1, RGCC, ADAR, RDH10,
FCGR2C, ERBIN, CYTIP, EXOC6B, CDV3, CAB39L, ANTXR2, BTN3A3, STAT5A, JAK1, UGP2, RABEP1, PCNX1, CDK17, SNX18, PAK2, SETD3, DCN, YPEL5, DSE, PJA2, CYRIB, SKOR2, CD86, KIF5B,
ERVV-2, PPP3R1, TYRP1, SMAP2, ARHGAP9, STK17A, CLTC, PRKCH, MARCHF1, KALRN, SP8, CORO1C, CLEC2D, CSF2RB, RAB31, EPYC, RP11-848G14.5, CELF2, LAMA3, EDEM3, RNF149, COPB1, ITGA1, CD69, SLC20A1,
IGFBP1, SSH2, CPD, EFEMP1, RNF19B, UBASH3B, SERPINB2, PARVG, ARFGEF2, C11orf21, CD302, FEZF2, FGD3, RNF13, DCAF12, SUCO, OSGIN2, TM9SF2, NSF, RASSF3, AFF1, UBR2, B4GALT5, GALNT15, KIF13A,
SPRY2, IFIT5, MAPK1, CD163, KBTBD2, PPP3CB, VAPA, COBLL1, BLTP3B, IARS2, WNT1, USP15, INSIG1, SMCHD1, STON1, FBXO7, CD47, ALDH9A1, FGF2, NFE2L3, KCTD20, ATP11B, GAS1, IQGAP1, CD53,
PAPPA2, FBXL5, TEK, CUL1, AKT3, SPTLC2, CLIP4, NTN4, CTSS, MTMR6, CHSY1, ETS1, IGFBP3, PPP1R21, KCTD12, TRIP12, CD3E, HERC5, SGMS1, HBA1, WASHC4, KPNA4, CUL2, SIRPG, MAN1A1
